Organism: Candida albicans SC5314
Source: Candida Genome Database phenotype annotations

Genes whose perturbation gives this phenotype (1):
- PSD2 (phosphatidylserine decarboxylase 2): null, homozygous diploid, classical genetics PMID:20132453

Phenotype: resistance to chemicals: increased (papuamide B)
Parent terms: is a resistance to chemicals: increased
